Organism: Homo sapiens
Source: Harmonizome dataset COSMIC Cell Line Gene CNV Profiles
Set type: cell line
Association: gene-cell line associations by copy number variation of gene across cell lines
Measurement: copy number variation by microarray

Low copy number (4):
- CSMD1 (CUB and Sushi multiple domains 1)
- CFHR3 (complement factor H related 3)
- CFHR1 (complement factor H related 1)
- BTNL3 (butyrophilin like 3)

Set: BB49-HNC
